developmental and epileptic encephalopathy 23
Homo sapiens, Rat Genome Database disease ontology annotations

A developmental and epileptic encephalopathy characterized by onset in the first months of life of intractable seizures, severely impaired psychomotor development with poor or absent speech, cortical blindness, and dysmorphic facial features that has material basis in homozygous or compound heterozygous mutation in the DOCK7 gene on chromosome 1p31.

Identifier: DOID:0080415
Synonyms: DEE23; early infantile epileptic encephalopathy 23; early-onset epileptic encephalopathy-cortical blindness-intellectual disability-facial dysmorphism syndrome; EIEE23; epilepsy-cortical blindness-intellectual disability-facial dysmorphism syndrome
Parent terms: is a early infantile epileptic encephalopathy; is a autosomal recessive disease; is a developmental and epileptic encephalopathy
Evidence codes: IAGP association of genotype and phenotype

Genes annotated directly (1):
- DOCK7 (dedicator of cytokinesis 7): IAGP from ClinVar; IAGP from OMIM; IAGP from ClinVar PMID:16199547; 6 more
